# SOX7 (SRY-box transcription factor 7)

Organism: Homo sapiens
Source: ChEA3 tissue library, innate immunity
Content: genes co-expressed with the factor in samples of this tissue

Co-expressed genes (300):
DCAF8L2 RP11-299H22.3 RTN4RL2 IRF5P1 RP11-259G18.3 CTD-2135J3.4 RDH13 OLIG2 ZNF90P1 RP11-299H22.4 OLAH SPDYE5 SEPTIN14 AC005077.14 AC006116.20 RRN3P2 PVRIG2P AC097721.1 GP6 AL589743.1 FBXL13 MPZ ADGRB1 HCFC1 FRG2FP
CCDC163 C10orf71 PPAN-P2RY11 PROSER3 RP11-1007J8.1 ABC13-47488600E17.1 RP11-483G21.3 PCDHA9 SEC14L4 MAGEA7P CTD-2501B8.1 KIAA2012 KLF3P1 POLR2J3 OR13I1P POLR1G GTF2IP13 ERF RP11-157K17.5 FBXO46 GTF2IP12 RP11-384K6.6 AC073135.3 CBARP CCDC158
RP11-274B21.2 PRSS53 SYF2P2 DUXAP9 TRIB1 MAP2K7 CCDC97 RP11-206L10.2 RP11-504P24.3 AL136097.1 CCT6B PLEKHM1P1 AC141586.5 BRD4 MCTP2 NPIPB5 ASB18 ADH4 ASB11 NPIPB11 TRPV3 C6orf141 CICP16 SUMO2P17 RP11-96J15.1
DUXA CTD-2547L16.3 OR7E94P GTF2IP20 ZNF674 RP11-259G18.2 MAEL COX6B2 POLN APBA3 SERTAD4BP ZKSCAN3 MLANA KCTD13 NDUFB5P1 PCDHB13 SLC36A2 RP11-266I3.1 RPL7P3 RPS4XP5 CFAP58 FBXO48 ENPP6 RNF4 RP11-291L22.9
RP11-792A8.1 MITD1 AC093162.5 GDA RP11-383G10.3 ZNF345 FAM157A LOXHD1 FRG2C STRC RPS15AP10 KMT2B MKRN9P EFCAB5 RP11-392A14.9 SPDYE3 ADGB DCAF13P2 POU5F1B DLEU1 MIOX CTB-134H23.3 ZBTB7A FHDC1 SRCAP
AL590235.1 NBEAL1 XRCC2 CFAP221 DMC1 RPL28 KLC3 MPV17L UPP2 RP11-5P18.1 SPDYE10 MTND2P28 CIC AC009065.1 AC004813.1 AP006285.1 AP006285.2 UBTFL8 ZNF578 PDE6C RAD23A IQANK1 RP11-89K11.1 IGHVII-44-3 AC012513.4
AP000687.1 PRR4 DELEC1 SPDYE2B RAET1E ZNF500 PA2G4P4 SLC22A20P CMTM1 FYB2 USPL1 ADH1B HIVEP3 SLC52A1 PLA2G2C TNRC18P3 SRRM5 SAMD4B RP11-286N22.8 ZNF585B LA16C-431H6.6 EFCAB12 BNIP3P6 RP5-1000K24.2 BNIP3P4
HNRNPA3P9 C22orf42 RP5-961K14.2 PDE6A POLR1HASP AC017081.1 AC017081.3 SETD1A SCAND2P PCDHGA8 ZNF567 ZNF7 EMCN DXO AC068491.3 TRMT10B TAS2R30 TMPRSS2 SYVN1 PARGP1 ZNF814 ZIM3 PTP4A3 SPDYE1 ZNF493
CRYBB2P1 RP11-64C12.3 GGT6 DLK2 RP11-583F2.1 AGAP6 CFAP70 XKR5 AGAP4 PKD1L2 FGD5P1 KRTAP12-4 OR10H1 CFAP97D1 ATP5MC2P3 SYCP3 TIMP1 PLA2G10 FGFRL1 SPDYE6 GTF2IRD2P1 NTNG2 NFE2L3P1 RP11-163E9.2 LAT
PPP1R13L FBXO27 AC005752.10 ZFP42 DOT1L BORCS8 RP11-10O17.1 C2orf81 NFRKB ZNF557 CYP4F3 SLC1A6 DAND5 PTK2B IZUMO1 ACSBG1 AL596220.1 NANOGP1 SPATA31C1 C4orf36 MPV17L2 ZNF506 LRRC2 RP4-800G7.2 KCNJ14
MTND2P12 FOXL2NB ZNF611 RPL21P134 GUSBP1 MAGEB10 VRK3 TAF8 AL365181.1 NELFA ACSL6 ATG4B MEF2D IAPP SACK1F ADM2 OPA3 DNAH9 RP11-428F18.2 GORASP2 UBALD1 PPIL2 CATSPER2 ZNF486 SCART1
IL2RG NYAP2 CTD-2026D20.3 USP36 POU2F3 CICP27 TMEM158 RPL32P3 KIF6 TMC7 LDLRAD1 RP11-606M12.1 AKR1B15 SEMA3F WHAMMP3 KIAA1328 ZNF829 SLC39A5 CLDN16 LDHAL6CP TMEM40 SSX3 TSEN2 NTSR1 CHTOP
